RFX5 SKNSH HG19
Homo sapiens, ChEA3, ENCODE ChIP-seq library

Content: genes bound by the factor in one ENCODE ChIP-seq experiment

Putative targets (940):
AAGAB, AARS1, AASS, ABAT, ABCA15P, ACAT2, ACBD7, ACTL6A, ACTL6B, ACTR1B, ACVR1, ADAM9, ADARB2, ADD2, ADGRB3, ADGRL1, ADORA2A, AGAP2, AGFG2, AGPAT1, AHI1, AHI1-DT, AIMP2, AKAP13, AKAP6,
AKAP8, AKR1E2, ALDH6A1, ALDOA, ALG12, ALK, AMD1, ANGPTL7, ANKRD2, ANKRD36B, ANKRD54, ANKRD9, ANKZF1, ANXA6, AP1S1, AP1S2, AP3M2, APC2, APOC1, APOC1P1, APOOL, APTX, ARHGAP21, ARHGAP26, ARID1B,
ARID4A, ARL13B, ARL15, ARMC1, ARNT, ARRDC3, ARRDC4, ARVCF, ASB9, ASF1B, ASXL1, ATG9A, ATOSA, ATP1A1, ATP1A3, ATP1B1, ATP5MC1, ATP6AP1, ATP6AP2, ATP6V0A1, ATRX, AURKB, AZIN1, B2M, BAHD1,
BBIP1, BBS12, BBS7, BDNF, BEST1, BEX3, BFAR, BLOC1S3, BMAL1, BORA, BPNT1, BRIP1, BRWD1, BRWD3, BTBD6, BTBD8, BTG1, BTN2A1, BTN2A2, BTN2A3P, BTN3A1, BTN3A2, BTN3A3, CA13, CABIN1,
CACNA1G, CALU, CAMKV, CAMTA1, CAPS2, CAPSL, CASZ1, CAT, CBX5, CBX6, CBX8, CCDC13, CCDC148, CCDC191, CCDC34, CCNA1, CCNA2, CCNB1, CCND1, CCND2, CCNF, CCNG1, CCNG2, CCNK, CCT7,
CD72, CD74, CDC14B, CDC23, CDCA2, CDK19, CDK4, CDKN2D, CDNF, CDS2, CEBPB, CELSR3, CENPK, CENPU, CEP120, CEP131, CEP164, CETN1, CETN4P, CFAP184, CFAP36, CGB2, CHAC1, CHKA, CHP1,
CISH, CIT, CKAP2, CKS2, CLSTN2, CNOT1, CNOT3, CNPY3, CNTN3, CNTNAP2, COG7, COMMD1, COMMD7, COMT, COPS3, COPZ1, COQ7, COTL1, CPD, CPLANE2, CPS1, CRELD1, CRELD2, CRIP2, CRYM,
CSNK1D, CSRNP3, CTU1, CUTA, CYP1A1, DACT3, DCAF11, DCAF5, DCP2, DDB2, DDIT4, DDX10, DDX3X, DDX41, DDX6, DDX60L, DEDD2, DENND4A, DERL2, DHCR24, DHRS7B, DHX34, DHX36, DIP2A, DIRAS2,
DLD, DLX6, DMTN, DNAH6, DNAH9, DNAI3, DNAJB1, DNAJB11, DNAJC1, DNASE2, DNM2, DOCK7, DOHH, DOLPP1, DPCD, DPF3, DRC3, DSE, DTNA, DUSP10, DUSP11, DUSP26, DUSP3, DYRK1B, DYRK2,
DZIP1, E2F1, E2F6, EBAG9, ECSIT, EFNB3, EHD4, EIF2AK3, ELAVL3, ELMOD2, ELOVL5, ELP4, EMC2, EMC9, EML2, EML6, ENGASE, ENOPH1, ENPP2, ENSA, ENTPD3-AS1, EPHA10, EPM2AIP1, EPS15, ERV3-1,
ESCO1, ETV1, EVI5L, EXD1, F10, FABP5P3, FADS1, FAHD1, FAM111A, FAM117A, FAM131A, FAM47E-STBD1, FAM8A1, FANCF, FAR1, FASN, FBXL20, FBXO24, FBXO34, FDFT1, FICD, FOSB, FXR2, FZD2, GADD45A,
GADD45G, GART, GATA4, GATAD2A, GBF1, GCSH, GHR, GLA, GLYR1, GMNC, GMPPB, GNA12, GOLGA7B, GOLGB1, GOLPH3L, GOT1, GPC3, GPCPD1, GPR150, GPR153, GPR22, GPR3, GPR52, GPR85, GPX4,
GRIK5, GRN, GRPEL1, GRPR, GSK3B, GSTCD, GTF2I, GTF2IRD2, GTF2IRD2B, GTPBP1, GUCY1B1, GZMK, H1-10, H1-10-AS1, H2AC17, H2BC17, HABP4, HADH, HAGH, HAUS5, HES1, HIBADH, HIGD1A, HINT2, HLA-DPB2,
HLA-DQA1, HLA-DRB5, HLA-E, HLA-H, HLA-L, HMG20B, HMGB1, HMGCR, HMGCS1, HMGN3, HMX1, HNRNPA1, HNRNPA1P10, HNRNPA3, HNRNPDL, HNRNPH2, HNRNPL, HNRNPUL1, HNRNPUL2, HNRNPUL2-BSCL2, HOMEZ, HOXC10, HSD17B12, HSD17B7P2, HSF2,
HSF4, HSP90B1, HSPA14, HYDIN, HYKK, ID2, IDH3G, IDI1, IFI27, IFT140, IFT57, IGF2R, IL13RA2, IMMP1L, IMMT, INPP5J, INSIG1, INTS10, INTS12, INTS3, IP6K1, IP6K2, IQCH, IQSEC1, ISCA2,
IWS1, JAM3, JSRP1, JUNB, KANSL2, KANSL3, KAT6B, KCNAB2, KCNQ1OT1, KCNT2, KCTD9, KDM3B, KDM4A, KDM6B, KDSR, KIF24, KLF10, KLF9, KLHL24, KLHL6, KMT2C, KMT5B, KMT5C, KPNB1, KRI1,
KRT19, KYAT3, L3MBTL2, LANCL1, LCA5, LENG1, LIN52, LINC00265, LINC01630, LMCD1, LMO4, LPIN2, LRCH4, LRIG1, LRRC10B, LRRC4C, LRRC73, LRRFIP1, LRRN2, LRRN3, LRRTM4, LRTOMT, LTBP4, MAGT1, MAN2A1,
MANBAL, MAP2K1, MAP2K3, MAP3K14, MAP3K3, MAP3K6, MAP9, MAPKAPK3, MAPRE3, MARCHF9, MARK3, MB, MBNL2, MBOAT7, MCCC2, MCM10, MDFIC, MED25, MED31, MEG3, METTL13, MFSD2A, MIA, MIA-RAB4B, MIB2,
MIDN, MIIP, MINDY1, MINK1, MIR148B, MIR1908, MIR2110, MIR22, MIR22HG, MIR3153, MIR3175, MIR346, MIR3652, MIR4442, MIR4466, MIR4488, MIR4687, MIR4779, MIR638, MIR658, MIR935, MIS12, MLF1, MLH1, MMD,
MORF4L2, MOSPD3, MPND, MPV17L2, MR1, MRPL41, MRPL50, MRPS30, MSX2, MTHFD2, MTMR12, MVD, MXD1, MXD4, MXI1, MYADM, MYBPC2, MYC, MYCBP2, MYL6, MYO1E, MYT1L, MZT1, N4BP2, N4BP3,
NACAD, NANOS1, NASP, NAT16, NCAPD3, NDST3, NDUFV3, NEK10, NEMP1, NEURL3, NF2, NFKB2, NFYB, NGDN, NHP2, NICN1, NLK, NOVA1, NPC2, NPHP4, NPLOC4, NR4A2, NRARP, NUBPL, NUDT2,
NUMA1, NUP42, NUP62CL, NUP98, NXPH4, ODF2L, OS9, OSBP, OSTC, OSTF1, OTUD5, PAIP2B, PAK4, PANK1, PAQR4, PCDHA8, PCDHGC4, PCF11, PCNA, PCSK4, PCSK7, PDCD4, PDCL, PDE4A, PDE7B,
PDGFC, PDIA4, PDXP, PEBP1, PER1, PER3, PGAP2, PGP, PHF1, PHKA1, PHOSPHO1, PHOSPHO2, PHYHIP, PI4K2A, PICK1, PIF1, PIGG, PIK3IP1, PIK3R3, PILRB, PIM2, PIN1, PIP4P1, PITPNA, PJA2,
PKM, PKP4, PLCXD2, PLEKHH3, PLK4, PMS2, PMS2P1, PMS2P4, PNKP, PNPLA7, PNPO, PNRC1, PNRC2, POGZ, POLD2, POLD4, POLL, POLR3K, POU3F2, PPM1A, PPM1B, PPM1D, PPM1E, PPP1R15A, PPP2R5D,
PPP3CA, PPP3R1, PPP6R3, PPWD1, PQBP1, PRADC1, PRDM10, PRDM10-DT, PRKACA, PRKCZ, PROX1, PRPSAP2, PRR11, PRR12, PRUNE1, PSAT1, PSMA3, PSMA3-AS1, PSMB8, PSMD3, PTMS, PTP4A1, PTPDC1, PTPN13, PTRH1,
PURG, PWWP2A, PXMP4, PYCR1, QTRT2, RAB39A, RAB39B, RAB40B, RAB4B, RAB4B-EGLN2, RAB6A, RAET1G, RAP2A, RAP2B, RAPGEF2, RBM14, RBM14-RBM4, RBM23, RBM28, RBM42, RBMXL1, RBPJ, RCL1, REC8, REEP6,
REREP3, REV3L, RFX2, RFX5, RFX7, RHBDD2, RHEB, RHOB, RHOQ, RIBC1, RIMKLA, RMND5A, RND1, RNF103-CHMP3, RNF169, RNF181, RNF214, RNF26, RNF44, RNF5P1, RNFT2, RPS26P11, RPS6KA1, RPS6KA5, RPS6KL1,
RSPH1, RSPH4A, RTN4RL1, RUMY1, RUMY2, RUMY4, RUVBL1, SACM1L, SANBR, SBDSP1, SBF2, SBK2, SCD, SCHIP1, SCLT1, SCML1, SCML4, SCN3A, SCRT1, SCYL3, SDF2L1, SEC23B, SELENOK, SELENOS, SENP2,
SEPTIN7P2, SEPTIN7P9, SERTAD1, SESN3, SETD3, SF1, SF3B5, SFPQ, SFRP1, SH3GL3, SHBG, SHC3, SHMT1, SHOC2, SIK1, SIK3, SIN3A, SINHCAF, SKA2, SLC19A2, SLC22A16, SLC25A36, SLC25A38, SLC2A12, SLC2A6,
SLC2A8, SLC30A1, SLC30A5, SLC35D3, SLC35G2, SLC43A2, SLC44A5, SLFN12, SMAP2, SMARCD1, SMC1A, SNAI1, SNAI3-AS1, SNAR-F, SNAR-G2, SNCA, SNHG11, SNORA38, SNORA60, SNORA71E, SNRNP25, SNRNP40, SNRPA, SOAT1, SOCS7,
SON, SORT1, SOX12, SOX4, SOX9, SPAG7, SPAG8, SPATA7, SPRYD3, SPTLC2, SQLE, SRF, SRGAP2B, SRSF3, SRSF8, SS18L2, SSR4, SSX2IP, STAG3L4, STARD4, STIL, STIM1, STIMATE, STIMATE-MUSTN1, STMN4,
STOML2, STX12, STXBP5L, SUOX, SWT1, SYNGAP1, SYT1, SYT7, SYVN1, TADA2B, TAF4B, TAFAZZIN, TAOK2, TBC1D10B, TBCC, TBCCD1, TBL1XR1, TCERG1, TCTN3, TDRG1, TDRKH, TEAD1, TEAD3, TEKT1, TEKT4P2,
TENT5B, TES, TEX11, TFCP2, TFDP2, THADA, THAP9, TIMM17B, TLX3, TM2D2, TM9SF2, TMBIM6, TMEM108, TMEM170B, TMEM183A, TMEM183BP, TMEM231, TMEM53, TMEM97, TNFAIP6, TNFAIP8, TNKS, TOB1, TOB2, TOM1L2,
TOP2B, TOR2A, TP53INP1, TPD52L2, TPP1, TPP2, TPST1, TRAF3IP2-AS1, TRAM1, TRAPPC6A, TRIM24, TRIM68, TRIM69, TRMT1L, TSEN34, TSPAN31, TSPO, TSPYL1, TSPYL2, TSPYL4, TSPYL5, TTC16, TTC19, TTC8, TTC9C,
TUBA1A, TUBB3, TULP3, TXNIP, TXNRD2, TYK2, TYSND1, TYW1B, UBB, UBC, UBE2H, UBE2N, UBN1, UBP1, UBTD2, UCP2, USP2, USP3, VCF2, VCP, VEZF1, VPS26B, VPS26C, VPS53, WBP1,
WDR81, WHAMM, WIPF2, WRN, XBP1, XRCC1, YPEL2, YWHAQ, YWHAZ, ZBTB11, ZBTB48, ZC3H7A, ZCCHC17, ZCCHC2, ZFAND4, ZFAND6, ZMYM5, ZMYND19, ZMYND8, ZNF101, ZNF107, ZNF138, ZNF189, ZNF20, ZNF212,
ZNF213, ZNF253, ZNF267, ZNF273, ZNF365, ZNF429, ZNF431, ZNF470, ZNF490, ZNF493, ZNF503, ZNF503-AS2, ZNF506, ZNF519, ZNF526, ZNF555, ZNF556, ZNF574, ZNF594, ZNF608, ZNF626, ZNF627, ZNF672, ZNF680, ZNF692,
ZNF70, ZNF704, ZNF714, ZNF721, ZNF737, ZNF738, ZNF77, ZNF791, ZNF8, ZNF85, ZNF862, ZNF92, ZSCAN31, ZSWIM1, ZSWIM7
